protein insertion into membrane
Homo sapiens, Harmonizome dataset GO Biological Process Annotations 2025

The process that results in the incorporation of a protein into a biological membrane. Incorporation in this context means having some part or covalently attached group that is inserted into the the hydrophobic region of one or both bilayers. (Gene Ontology, GO_0051205)

Link: http://amigo.geneontology.org/amigo/term/GO:0051205
Set type: biological process
Association: gene-biological process associations from curated gene annotations
Measurement: association by literature curation

Genes (22):
CAMLG, CCDC47, COX18, EGFR, GET1, GET3, GET4, GRIN3B, MAIP1, MOAP1, REEP1, RTP1, RTP2, RTP3, RTP4, RTP5, SEC61A1, TIRAP, TRAM1, TRAM1L1, TRAM2, WDR83OS
